snRNA transcription by RNA polymerase II
Homo sapiens, miEAA, miRPathDB GO Biological process mature

microRNAs (5):
hsa-let-7b-5p, hsa-miR-1297, hsa-miR-296-5p, hsa-miR-410-3p, hsa-miR-4465
